Gene set: STAT3-23295773-U87-HUMAN
Species: Homo sapiens
Database: Harmonizome dataset ChEA Transcription Factor Binding Site Profiles
Study: PMID:23295773
Set type: transcription factor binding site profile
Association: gene-transcription factor binding site profile associations from low-throughput or high-throughput transcription factor functional studies
Measurement: association by data aggregation

Genes (3097):
ZNF709, CLNS1A, FUCA1, DMD, NEK10, CTTNBP2, OASL, NPAS2, HGSNAT, SRSF4, PTPRD, XPO6, PREP, GABRB1, GUSB, SOS1, SLC13A4, TM9SF3, CNTN3, DPPA2, ACTR3B, SF3B5, IGFL4, PLA2R1, GGT3P,
CDK5RAP2, ZCCHC7, OR52N5, DERA, TTLL3, ZNF383, SPOCD1, SMARCC1, ZNF423, INPP5B, SULT1B1, GTF2F2, MSI2, FSD1L, TESK1, NR4A2, MAP2, ARID1B, UFM1, MAPRE1, ANKRD17, ARMC2, PELI2, DGKB, HOXA6,
ROCK2, RRM1, INTS7, SAMTOR, MAPK3, ITGA9, BABAM2, FAM25A, PSMG2, HNRNPLL, LUC7L2, ASAH1, NOL10, VIPAS39, EMILIN2, CHCHD6, TGS1, EPM2A, EXOC7, BICC1, ZFP64, DTNBP1, DOCK2, CACNA2D2, PPM1F,
GRIP1, FRG1, IQCK, ABTB3, IGFL3, KIF15, GGNBP2, EIF5A2, THSD4, ALG5, CUX1, CCDC7, LINC00652, DPF3, ZDBF2, DAP, FOXD3, TPRA1, ADK, DPYS, ATG5, RNF180, TMEM169, VPS26A, SLC4A4,
MAN2A1, MAPK4, FAM117A, CCDC60, TMEM117, ZNF778, RSRC1, TRMT9B, RBL1, TPH2, NCKIPSD, KCNMB2, FRMPD2, IQCF6, PLPPR5, HIBCH, LDB2, SPOCK2, DNAH12, PDE3A, MAPK14, PTPRT, IMMT, GLI3, PKIG,
ETV5, FAM135B, RASA1, EXT1, KCNS2, PSMD5, SCIN, CREB1, HCRTR2, INIP, FNBP4, FHOD3, TEX264, TEAD4, ANKRD6, SERPINB3, ANTXR1, NOX3, KIF9, TTLL9, DMGDH, CCDC102B, IRF4, NACC2, EVI5L,
C1GALT1, KIF13B, NKTR, MRPS30, ZNF92, IL4R, MICAL2, CYBRD1, ZNF354B, CHIC2, CTNNA3, TNS3, PLD1, PRKD1, KLHL25, KDM4B, RAPGEF2, SUMO1, ZSCAN20, ZNF804A, DCAF16, SLC22A23, TLK1, OR6A2, TMTC4,
HDIP1, IL6, RUNDC3B, CCDC191, KCNH1, COL6A1, DAG1, DCAF7, LTBP1, ATAD2B, TLR10, POTEA, CCDC85A, SVOP, LGALS3BP, SPRED1, PXYLP1, FUBP3, SP140, PARD3B, SRBD1, KPNB1, CELSR1, ATCAY, FHIT,
JUP, TTLL11, DNAI1, CCDC57, TDRKH, DGLUCY, LRP1B, IFT122, GMPS, WDR75, PDE7B, LFNG, KRTAP19-7, FBXO28, INTS6L, CBLN4, CERT1, ZNF804B, ZNF491, PRDM6, HMGCLL1, MANBA, CCM2L, MYO3B, SYNE1,
IARS2, SAMD8, ZNF69, COX18, STN1, UBTF, PARN, TANGO6, ACTL6A, SCAMP1, VSTM2A, WDR25, FRMD3, SLC6A9, PRKG1, TBXAS1, CREB5, MGAT4A, ANXA2R, WSB1, KCNJ16, ZNF826P, CTDSPL, MCF2L2, MSRA,
EPHA6, DSN1, PZP, MBOAT2, SLC11A2, ADNP2, CDK18, SOCS7, NAGA, ZPBP, PNRC1, TLR4, GRM7, TMEM176A, MGAT4C, ACSM2B, OSBPL6, PKD1L2, SH3BP5, TSHZ2, CARMIL1, ASL, ZBTB18, ETFB, ZSWIM6,
SLC29A3, C10orf53, PTPN21, LRBA, SLCO1B3, REEP1, RASAL2, CRYM, MEOX2, SLC38A6, NFKBIB, PLCD4, CFAP58, BIN2, TSHR, RPS5, ATP2B2, CCDC185, REV3L, USP40, HID1, MTCL1, ADRB2, TMEM219, WASL,
TBX22, BOD1L1, CEP152, C3orf38, SND1, RAB22A, TENT2, UBR4, VCL, PIK3R3, SEC22A, EHMT1, IFT43, DDB2, IZUMO1R, NELL2, CLEC1B, PCNX1, CADPS2, TAS2R39, PTPRK, EPB41L4B, BRD7, RTKN2, DCHS2,
LOC340357, RAB11FIP2, ABHD2, CHD4, LPL, PAX3, OR56A5, TARP, ARHGAP18, CARD6, BEX4, PSD3, SPAG16, CIPC, NRG1, PFKFB2, PPM1D, FA2H, MOGAT1, HPS3, MINK1, MAN1A1, RASSF5, PTPRZ1, S100PBP,
MCHR2, SPAST, PKIB, INO80C, RNF212, SIGLEC15, FLRT2, SKA1, MMEL1, CPN2, TRPM3, TTC29, KCNMA1, AGBL4, THSD7B, WDR20, TRIM44, COPG2, EPC2, CNTNAP4, BMPR1A, CLTC, GPATCH3, HOOK3, GALNT17,
AQP1, KRT8, LINC00588, SPOCK1, CRACD, LOC727924, CPT1A, KPNA7, SATB2, MIER1, CASZ1, MGLL, VAPA, TAS2R7, MFSD1, CCDC14, TNNI3K, CFAP44, OR10J1, GPR157, OSTM1, ERC1, CACNA2D3, AP3B1, TCHP,
FBXO41, ZNF800, LOC154449, ZMAT4, DUSP16, COL6A5, MRNIP, DAPK1, ARID4A, WRN, RORA, PDGFC, TRIM2, SLC60A1, MSANTD1, MIB1, CLU, ZSWIM2, TSNAXIP1, CR2, MYH16, USP34, GC, KHDRBS1, ROR1,
CCDC12, CCM2, OBP2B, ZRANB3, ZNF354A, PARM1, PROX2, MED30, TXNRD1, NBN, MCC, CASP8AP2, USP33, RPH3A, LRRTM4, TMEM71, IRGC, SLC2A14, AAK1, STK39, GBE1, PTPRB, SASH1, VPS41, SLC16A7,
MMD2, ZNF507, CLYBL, TRAF3IP2, PTPRR, PSMD7, ZCCHC2, ALCAM, TAS2R40, RAB3C, KCNA3, ZNF212, KLF7, IQUB, TENM4, TIAM1, UNC45B, LNP1, FBN1, ZWINT, CEACAM21, SULT1A1, SLC13A1, AKAP12, UNC5D,
ZNF445, HEXA, RPS6KA1, JDP2, VPS13B, ZSWIM5, PLOD1, RYR1, CFAP61, MTIF3, HECW2, LINC00174, KCNH5, ACE, XPO4, CWH43, SHISA3, ACYP2, SORCS3, PHACTR4, WNT7A, DRAM2, SLCO6A1, PLAT, RUBCN,
RGS9, PRKAR2A, RETREG1, ZC3H13, BTLA, GIP, OR4N3P, FGF12, MST1L, PKP2, GASK1B, APP, TCF7L2, CD109, ERC2, OR2K2, KCNJ8, TMCC1, EFEMP1, CHD6, UBR3, CMKLR2, CBLB, SOX17, EVX2,
TTC9, AGPAT3, SNHG29, ANO4, MICU3, DOCK7, ATG7, PRMT8, HS6ST3, HECW1, IL13RA1, CAMKK1, RBMS3, PDIA4, RAET1K, NDUFS4, ZNF566, ADAM22, GABBR2, ZNF488, PPP1R16B, CDKN2C, ZFAND5, CNOT4, ATP8A1,
NWD2, XDH, C6, RAPH1, TJP2, FNTA, PHF20L1, ZNF718, GPC5, FLVCR1, PAMR1, FAM41C, SMPD3, PRKCB, SPATS2, QRICH1, CA6, NETO2, FGF10, OLFM3, CACNA1A, LINC01465, STXBP5L, AKR7A3, IL17RD,
NRG2, CDC50B, CNTF, CDK5, GSDME, HTR2C, CDK5R2, CAPN12, SBNO2, TMEM214, CD33, USP14, NDFIP1, TACC2, ARSG, LOC152225, GHR, DKK3, ENPP1, MGA, CA10, LINGO1, ENTREP2, NMI, VXN,
ACVR1C, PDSS2, SNTG2, SETD5, LOC284632, SH3GL3, MAN2A2, ENOX1, LBH, KCNC3, OTUD3, TSC22D1, ABCB5, OR5B3, RMDN2, NT5DC2, AKAP6, RASSF8, ALG14, KIF18A, SLC9A7, PLA2G4A, STAT4, NABP1, NEK1,
SLC13A3, TTC27, SERP2, PLIN4, MAMDC2, TMEM132D, BNIP3L, EYS, DUSP19, EPS15, SSBP2, LGI2, CLDND1, FGG, ATOSB, OR5A2, POLR3D, IQSEC1, SLC16A9, SLC35D4, KANSL2, SLC8A3, AFG1L, BBS1, ZMYND8,
DIAPH3, PRR5L, ZNF646, LHX1, SNX16, ORMDL1, OXCT1, HSPB3, GNG7, NXPE3, RALGAPB, NOG, SHPK, ST6GAL1, NUP98, GPBP1, MSH3, LRRIQ3, ZZZ3, GRM8, SNAP23, LRCH1, LOC729609, DOCK8, SERPINI1,
LOC441666, PRDM2, CENPW, FKTN, CCL19, CERS6, LINC00473, NMT1, CSNK2A2, TMEM120B, RBPJ, GSK3B, OOEP, FER1L4, NUDT12, VWA3B, NDC1, SLC1A4, XIRP2, IKBKE, ADM, VPS37A, SLC24A5, WSCD2, CFAP20DC,
SARS1, KIT, SEC63, AP5M1, TNFSF14, RPRD1B, SLU7, GJA1, MRPS23, STK38L, GPM6B, TMEM67, KLHL6, PRICKLE2, CAV2, ANXA4, EDN3, TRIM71, CCSER2, PDPN, ZNF416, MED1, RELN, ZNFX1, DHX35,
RPH3AL, KDM2B, ATL2, MCCC2, APPBP2, LINC00593, REST, OPA3, PRKAG2, ATP10A, MAP1LC3C, ASB15, GRIK3, ORC1, TAF5L, OR5T2, REEP3, NAPA, CPNE8, FAR2, THRB, SIAH2, KDELR1, TMEM41B, PTPDC1,
SLC30A10, SMAD7, ZNF780A, TCOF1, POTEB, B4GALT1, TAS2R38, GRAP2, LRP6, AQP12A, KLHL31, PRPF18, PDLIM3, LCOR, PTGR1, TDRP, ZNF180, ANKRD11, DNAI4, PSMD9, LOC646762, USP32, GSG1L, THEMIS, RAB3IP,
FBLN2, TPTE, USP49, RUNX3, SPATA16, LGALS4, OR8J1, MAML3, ZC3HAV1, RGS3, CRHBP, PPM1A, LARP1B, USP15, AGO2, TMEM119, ZNF783, FAM241B, DNAH7, SLC24A3, PPP1R2, MMADHC, ANO3, LAPTM4A, TDO2,
LEKR1, AMIGO2, PARVA, HUWE1, HABP4, TESC, TMEM244, CTNND2, AGFG1, KEL, CYB5B, WHRN, NME8, GNG12, PDK1, HMGCR, CDC27, EFCC1, CTSS, KCNMB3, CROCCP3, TMPRSS4, TSPAN33, TLE1, UTP20,
COA1, FSTL5, ARMH3, ASB4, RAD54B, LMX1A, SMARCAL1, EML1, MSI1, YWHAQ, MAP4K4, WDR70, ZNF431, HM13, COPS2, AMD1, GNA14, ODF4, PRTN3, EEF1E1, DCTN4, GLDN, RNF185, CEP15, SREK1,
GCH1, C14orf39, MCM2, ALDH1A1, INSL4, ARL13B, CYP39A1, MRPS27, LPP, R3HDM2, OR5L1, NRF1, CAPRIN1, CDH13, BCAS3, PPAT, ARHGEF19, PRKAR2B, RNF146, RAG1, XPO7, BRD1, ABCA9, ZNF10, UNC13C,
ZNF214, IL21R, KCTD15, VPS54, HES1, SLIRP, PMP22, RARB, AMPH, CMIP, MRTFB, UBE2E2, ROCK1, SERINC5, ESYT3, MYOM2, ACACA, ZNF727, DGKI, YBX3, KIAA0232, GSTA1, ZNF862, BLK, CTNNA1,
RBAK, CPEB2, BRSK2, MAP3K1, HK2, DYM, NRG3, RAMP3, DMAC2, RBP2, TTC39C, ERAP2, GSN, MNS1, WIPF1, MYO7B, NYAP2, CLDN18, MBP, ZNF365, ADCY8, SYT12, MIB2, AHCYL2, AHNAK2,
PLXDC2, ZNF592, SEMA5A, ITPRID2, ITPR2, UNC5B, LINC00467, REEP5, WDFY4, AGR3, CTNNBIP1, USP28, SMO, CDH4, ACVR2B, ACSM4, JAK2, NR3C2, RPS6KA2, NVL, RASA2, ZC3H3, BCL6, SEMG1, CDC42EP5,
ARHGEF3, CFTR, DUSP10, STX8, SAXO2, CPEB3, MYO10, CKMT1B, SCN1A, NKAIN1, ZFHX4, RACGAP1, TNKS2, MSX1, ZNF121, KCTD8, EED, EDIL3, TEKT3, RANBP2, NEDD4L, NLGN1, FGF19, ITGA4, PAPSS2,
GRID1, MCMBP, PPM1L, DENND2A, ZNF181, JAK1, MAS1, EYA4, PLEKHF1, ANXA10, SEMA5B, MYRIP, UST, CYP2J2, C10orf90, CTCFL, WDR17, MLXIPL, BAAT, TSG1, STYK1, TACR1, PEX13, TOB1, CTNNAL1,
ESYT2, DCAF17, CMTM1, DLC1, GJA5, ZNF560, KIRREL3, ZCWPW2, SIRT5, ELL2, CACNA2D1, KIF18B, MYH10, TTLL2, DNER, CHL1, APBA2, BPIFB4, ANKRD40, RYBP, BORCS5, KLC1, B3GALNT1, GABRB3, ASXL2,
LOC81691, LDLRAD3, ANAPC5, SOX14, TULP3, TSPAN15, TOMM70, ACCSL, TNNT2, CASTOR3P, ALG10, CPNE1, ELAVL4, RPS6KA5, CTXN3, GAN, ENTPD1, FAM43B, ANKRD13B, RD3, C1orf198, EEF1DP3, ANLN, ZNF627, CSMD1,
UBE3C, NUP133, SELENOS, ZNF536, ATR, KLHL14, MAGI3, KCNE2, KCNIP3, IGF2BP2, FSHR, SLC41A2, PALM2AKAP2, SCPEP1, SV2C, SPATA31F1, MFSD2A, POU6F2, DYNAP, PNMA8A, CCDC140, MYL4, PLK2, IRF6, DIS3L2,
MAF, SSH2, CMSS1, FZD6, OR6C75, DYNC1H1, ERCC4, GSPT2, LY6E-DT, OR52B2, ZBTB20, MAST2, RECK, DHX34, APBB2, DGKD, U2SURP, FNBP1, ARHGEF26, MFF, KCNG2, ATG4C, LOC285627, MCTP1, PANK3,
LAMB4, PCBD2, SPICE1, ETV6, PRDM7, GLCCI1, CRISPLD2, MNAT1, RPS6KL1, ZC3H12A, SGO2, SLC39A11, FAM114A1, CD7, ABCC9, ADGRA3, SENP5, ZNF703, ATP4A, DDX60L, CDK14, JAM3, VIM, C1orf87, CNTN4,
STK11IP, FHDC1, TTI1, MRFAP1, EFHD2, SPMAP2, SPEF2, SEC14L5, CYYR1, DCP1B, PTGR2, PGM1, PHF12, PPARGC1B, ARHGEF10L, LINC02872, ASPH, FTO, GABRA5, GIT2, CDK20, TIMM10, PLCL1, KIF2A, CTNNA2,
GALNT2, PTN, UBE3A, NEK4, RFTN2, DUSP29, LRGUK, CBFA2T2, TNFRSF11B, SOCS5, FRG2C, SLC26A3, SYTL4, HIVEP3, IRAK3, LMTK2, KCNK10, AOX1, OMA1, WNT5B, SEC14L1, ST6GALNAC5, PLA2G5, CDH8, ACSBG2,
SLC6A17, CASP8, SNX24, ZCCHC3, TUT4, TIFAB, SLC12A8, PRUNE2, ITFG1, ZNF124, OR51L1, WAPL, DCLK1, TMEM167A, MAGI2, YEATS4, CCP110, CYP2B6, POMT1, TPK1, CABCOCO1, IL31RA, ARL6IP1, GPRC6A, CCDC88C,
OTP, CDH10, ITPR1, ZNF816, CLIC5, ICE1, AP2A2, LRRK1, UBA6, ARGLU1, ZNF775, FAM194C, KIF1B, TRPM7, NFAT5, NKX2-3, PDE1C, TLX3, SAMD4B, RERE, GALNTL6, CSMD2, NID2, FLJ41941, UQCC1,
MAX, PPP1R1C, ENPP3, RIN2, OR51F1, UBR5, AASS, FGGY, ACSS2, COG5, IL15, SPATA31H1, GALNT15, EVI5, ZNF287, HYAL6P, SI, SRCIN1, DIRC3, CNGB3, RYR2, IL40, MBD2, CTR9, SPTB,
SH3KBP1, TBC1D5, BMF, SLC25A32, AP2B1, PAPOLG, PTPRG, PLOD2, CAP1, GCLC, LRRK2, CDH6, SLC39A10, ATP8A2, PRKCE, ZBTB40, MRTFA, SLC44A5, ANKHD1-EIF4EBP3, TH, DDX52, AKAP9, ARHGAP10, SIRT1, CD38,
KIRREL1, INPP4B, TAC1, L3HYPDH, PI4K2B, TP63, ADAP1, RTTN, NNT, AMPD3, RABGAP1, ADAMTSL1, ROS1, C9orf50, SLC25A18, SCARA5, LRP8, VAPB, GABRA4, ACAD10, USP30, TFRC, SMIM10L2B, SAMSN1, CHRM2,
HIPK3, PHF14, NPEPPS, MAML2, TBXT, HEATR3, TUBG1, MYH13, DYNC1I1, TRAF3, PITPNC1, PARD3, RFX2, SNRK, TUBGCP5, PHLPP1, SLC45A2, TWNK, ADGRG5, RRAGC, ATG13, SPATS2L, COL27A1, RASSF3, PRKAA2,
LYST, CTSO, TMEM11, RNF170, MGAT5, BPTF, HYDIN, VIPR2, GNE, LINC02694, RAB3B, MED12L, CENPH, REV1, B4GALT4, SAMHD1, STXBP6, CRISP2, ZNF595, MYO1D, DOK5, RTN4RL1, VSTM1, TMEM183BP, DDC,
CASP6, IL36B, SBSPON, PDE11A, IL23R, LINC00301, ANKRD28, F13A1, RFK, LSAMP, LIAS, OPCML, PAPPA, SETX, SCAF8, CDC42BPA, SOWAHC, TRANK1, ERBB4, DLK1, KCTD3, HSD11B1, PTBP3, BCL2L1, GTSF1L,
RAB3GAP2, KRR1, TNKS, KCNJ6, CHN2, CDCA7, SCAPER, ABCB1, ZNF695, AHI1, EPHB2, NMUR1, NALF1, MFSD6, GPD2, CT47A6, DNAJC7, TAS2R5, PDE4DIP, SPART, RAB2A, CPB2, DMXL2, POC5, DPYSL5,
DCDC1, UBXN10, PDHX, MTMR2, FGD4, KCND2, SIAH1, PLIN1, ABCA13, EPHA1, CEBPZ, ADGRG6, ATP1A4, TOX3, PPP2R2B, MPHOSPH9, OR6C74, TRIO, RAF1, KCNB1, WASF2, PPP2R2A, LIPG, SLC22A11, TSHZ3,
FBXO31, DNM1P35, HFM1, KCNV2, SPINT2, TSC22D2, AKAP7, PACRGL, ATP10D, CDK6, FOSB, LMO7, FOXP1, ECE1, TANC1, LINC01565, ABCC5, SDK2, EXOC6B, HSFY1P1, KRT78, N4BP1, PCM1, TRIM37, LEPR,
KPNA4, CDC5L, LOC642846, CSNK2A1, KRTAP3-2, TMEFF2, WDR74, TLR1, HDAC5, SLC26A9, TNFRSF21, GNAO1, SSBP1, CALCR, HAAO, LSM6, C8B, CDH18, CFDP1, GALNTL5, ANKFN1, GARIN4, OTOA, PSME4, GOLM2,
TMEM106A, CCDC148, PITPNB, YWHAZ, ETV1, RNF126, TM2D1, NR6A1, TOX2, ZNF664, TIGIT, SHB, ZNF267, LEUTX, PCCA, NOL4, ST8SIA1, CIB3, EHHADH, STK32B, DENND1A, HIBADH, TIMM9, POGLUT3, MAP2K6,
TLR6, LRRN2, ITCH, PTPN2, ACP4, FAM13A, CHST6, SNORD56B, ABCC1, FRYL, C22orf23, WNT8A, PPT1, STUM, CIP2A, TRMO, NF1, KLK5, GPR176, EPHA5, C19orf12, SLC7A14, CNTN5, BMP5, FAM13C,
LOC389705, DENR, JPH1, PDE8B, ARHGAP15, APC, NEIL3, TAF4B, DST, GARIN1B, DENND1B, ADAM29, RND1, YWHAE, LMLN, NPHP3-AS1, SLC15A4, SATB1, AGTPBP1, YAF2, AQP7P1, COMMD1, CAB39, BET1, KCNU1,
LAMB1, CALD1, KCNN2, PACS1, XKR9, OLA1, LEP, ADGRV1, HBS1L, ZNF618, IL1RAPL2, FBXL14, LOC441204, TFEC, SMIM8, TBX15, ADAM23, FAM89A, KDM5B, DEFB115, MRPL19, WNT10A, ABCA12, SHMT1, ALDOB,
RNF152, BBC3, SLC9C1, RAPSN, GTF2H1, ARHGAP24, KMT2C, USP46, MAGI1, ANKMY2, ZNF366, ASZ1, LRATD2, GOSR2, CDK13, DHRS7, SYNJ1, EPB41L4A, LOC145783, CACNA1C, ALOX12, IMPG2, LAMA4, HACL2, CES5A,
SPMIP3, CCNL1, SCAF11, ADGB, CRTC3, HTR7, APOB, ABCA1, SLC2A13, NXNL2, FXR1, EPB41L3, LOC285692, VCF2, CTDSPL2, SKAP1, MRPL21, XCL1, ANXA1, C8orf34, OR8U8, UGP2, RHEB, EFR3A, XAF1,
AOC3, ZCCHC9, COMMD10, MAPK9, TBC1D32, FBXW8, FAM168A, COG6, ABCC12, LONP2, FOXN3, LYLDT1, AIG1, CDIN1, ZFYVE26, ADAMTS18, ANKIB1, CCDC73, RBM34, CACNB4, SMCO1, OXSM, WWOX, MRM1, CFAP144,
EPN2, DDAH1, FBXO47, GLYCTK, PDHB, PPP6R2, AKAP13, EIF2AK1, HHIPL1, MTUS1, ZIM3, WASHC1, PSEN2, DGCR6, CHODL, CCR1, KANK1, PLD5, TRA2B, PCDH9, RBM20, AGAP3, KCNK9, TEKTL1, FGF14,
ELF1, GALNT1, SCN8A, COL11A1, SYNE2, ARHGEF18, CCL28, NRXN1, ZNF221, UGT1A6, SMARCA5, MOXD1, ZNF716, SPTBN1, SIAH3, KSR2, MON2, SORCS2, BDNF-AS, SYT10, EXD3, GSAP, NPEPL1, XRCC1, CCT6B,
FEZ2, PDZRN4, FAM120B, HYKK, CD180, DKFZP586I1420, ADCY9, NCALD, USP42, TSNAX, TTC28, GNPTAB, SGMS1, IQCN, RLF, SOX5, SCAI, DNASE1L3, ZNF274, TRAPPC9, OGDHL, MYO9A, GVINP1, RWDD4, DPPA3,
DCAF4L2, HADHA, GADL1, TMED4, LRRC8B, CPED1, ZFR, CDK19, CABS1, GPRC5A, PTPRC, DENND11, SP5, PPP2R5E, LINC00113, OR6N2, POT1, SNX8, RAD54L2, NTM, PDGFA, MIPOL1, SCN3A, PIK3C2A, LOC400794,
CCDC178, UBE2E1, SOX2-OT, VEPH1, HTR1D, FRS2, LRP2BP, GCNT4, GRAMD2B, PPP3CA, PIK3C3, CNTNAP2, PRRG4, TMEM163, LHFPL3, DDX31, EZH2, GLDC, PTH, NLRP12, ST6GALNAC3, TMEM131L, NAT1, SLC38A1, ADAMTS3,
ZXDC, CRH, POLE, DMTF1, HDAC4, DOCK9, HS3ST5, IRAG1, RAD51AP1, SDR9C7, MMP15, CORIN, MST1P2, RHOBTB1, HDLBP, UPF2, TATDN1, CALCOCO2, INO80, METTL2A, GABPA, DAZL, ERCC8, MAP2K1, PARP14,
CLNK, TRIM42, CYP8B1, MATCAP2, RHOB, GPR156, NEFM, CADPS, PLCXD3, SGIP1, RIPOR3, PKP4, LNX2, RARRES1, GBP2, RFC1, SFMBT2, DZIP3, TRIQK, CLVS2, JAKMIP1, CCDC68, CHD9, LRMDA, PTK2B,
GALNT10, OR4A47, SGK3, ZNF813, MYT1L, HENMT1, DPY19L2P1, DPP9, SORBS2, C1D, FNDC1, ATP6AP1L, TEX14, CLHC1, HEATR4, PEAK1, CSGALNACT1, LINC00305, ETFDH, ZNF609, RAB4A, PEX3, NMNAT3, SDK1, WHAMMP2,
EPB41L2, SSBP3, CD274, ADAMTS17, MIAT, ASIC2, TLE4, HNF4A, MED4, TNIK, RNF121, ARHGEF28, ECT2, NELL1, AGAP1, SH3D19, COBL, OR4D9, FICD, CNTN1, PKHD1, MAT2B, SUSD1, RYR3, IGSF11,
ZNF217, EXOC4, PALS2, NAA11, PGAP4, SERPINE2, STARD7, SLMAP, USP10, MEGF9, ITGA11, HMGA2, NSUN7, OR8I2, MAGEL2, CPEB1, POLQ, DZIP1, APCDD1L, PTPRM, TMCO4, ZNF385B, PIGN, ST8SIA6, MZT1,
NPR2, ZNF385A, C3orf36, GPC6, USH2A, GRSF1, LINC00314, TMEM38B, SYN2, SP3, KCNK2, GATAD2A, KRTAP3-1, MEGF11, DCAF5, ASB3, GABRG2, C12orf76, LOC407835, DGKG, SYT6, RSPO2, SETD2, TNFSF8, ZIM2,
QKI, DHRS2, ANKRD30BP2, SEMA3C, OCIAD1, MTMR14, SNHG1, TP53BP2, MEP1A, ARID5B, GPR160, MKRN3, MCAT, CAPN2, IL36R, KLHL36, MYO15A, TCF7L1, CANT1, UBE2E3, SHC4, ASXL1, SDHAF3, MESP2, RPL37A,
RCAN2, SMYD3, QTGAL, CPLANE1, SRGAP1, SUPT3H, PTPN5, LYPLAL1, ASTN2, HSPA4, HSD17B3, GJC2, BTF3, GABRA2, KAT6A, PDE4B, BIN1, RAB31, HMBOX1, SLC27A4, NAA40, KLHL7, BICD1, CSAD, KIAA1217,
PDE3B, LINS1, WNK4, NT5M, SLC22A16, RFC3, RGS6, AHCYL1, PEX5L, MPPED2, LDLRAD4, PUS7, COL13A1, HNF1B, SRSF1, UPF1, NDUFS3, IKZF2, VPS13A, IL1B, PCSK5, UGT2B4, RHOBTB2, SLC35F1, ALDH1L2,
DIP2C, WASHC3, CAV1, SDCCAG8, HEY2, ID2, CCDC169, SLC25A20, UBP1, PTAR1, EXO1, NEO1, CNTNAP5, VSTM2L, PACRG, KCNQ1OT1, OCA2, ADAMTS16, LIN28B, CREB3L2, DYRK2, IL12RB2, MAP2K5, DPH6, NR2F1,
DPP6, BPNT2, CPA1, CCSAP, ZNF544, KANSL1, NCAPG2, WDR27, RAD51, ATP6V0E2, GTF2E2, USP39, AKIRIN1, VWC2L, CUL2, DUSP14, OSBPL10, POLR1A, TMPRSS11B, PITX2, OR4P4, CDH26, ZNF668, FBXL13, NELFB,
DPY19L2P4, RASGRP3, NTSR1, VRTN, CPPED1, PSMA3, LOC392145, RAB8B, SIN3B, RFPL1, TNPO2, GPR37, ANP32B, TMEM51, LMCD1, NT5C1B, TMEM255B, KLF4, GTF2H5, IFITM1, ROBO1, LRRC7, TEAD1, SLC12A5, ZNF573,
OR5AK2, CCL8, KRTAP5-10, FAT3, ZNF767P, CHD2, RCN1, ALK, ADGRD1, GPATCH8, TOX, MED13, RAB40AL, SLC35A5, ZNF398, PLCG2, SLFN11, ENTPD7, RHOH, GALNT16, RNGTT, JAZF1, ZNF385D, PPFIBP1, TMEM132B,
ELOVL5, POU4F2, SHH, CEP112, HELZ, DAGLA, ELMO1, ACO1, CETN3, AP3S2, DDR2, CDK7, THSD7A, NLRC5, UBTD2, DNAH14, SHOC1, GRIN2B, CCT5, DYNLT5, LUZP2, ITGB1, SUGT1P1, NUP155, HLA-B,
LMO2, PTCHD4, ADAMTS9, CKAP2L, UGT1A10, ZNF763, SLC38A4, NRP2, ESRRG, UBTD1, FAM27C, WWC2-AS2, PDE12, TEX44, C16orf82, CALM1, PLAAT1, EEFSEC, ATP13A4, CYP2C19, FAM9C, PDZD2, C18orf54, KRABD3, KCNIP4,
ANAPC4, SLCO1A2, IRX4, TFAP2D, UBASH3B, NT5E, DNM1P46, ANKRD30BL, UNC13B, SYCP3, ACTN1, LMBRD2, EVA1A, VAV3, TWSG1, EEIG2, MOBP, SNED1, HLF, AUTS2, SIX1, DCUN1D4, LRP1, HHIP, C1orf141,
MTRES1, PLVAP, COPZ2, SS18, DTWD2, ADAMTS12, IREB2, C4BPA, DENND2B, SLC35B1, CBX4, PRKAA1, CNTN6, GPATCH2L, VDAC2, NTNG1, CACNA1D, CACHD1, HECTD3, CYTL1, PXDNL, CENPT, CELSR3, LHPP, STX4,
RASSF6, ZNF26, BAZ2B, LRP11, SLIT2, EEF1G, ZNF277, IDE, KIF5A, KCMF1, MC4R, AK7, SLIT3, TMC5, SLC22A1, TMEM268, ZNF766, ARNT2, PRIM2, FBXW7, MDM4, RIC8B, BRINP1, HSPA4L, SHTN1,
OAS2, ADCY1, PKP1, DDIT4, ASNS, CNTLN, CSMD3, SPIDR, SULF2, UBAC2, IQCH, CTNNBL1, DPH3, HPVC1, CAPN8, ESR2, DCC, SLC2A2, CASR, OR9K2, INTS9, CENPK, AVEN, ERI1, NUP160,
ABI3BP, COL26A1, PLA2G2F, CDH22, PRKCQ, PLEKHA8, TPGS1, RAB19, RHEX, TSN, KCNQ3, ADA, MYO16, RAVER2, R3HCC1L, STXBP5, TMPRSS11F, BICDL1, OR7E156P, SHC3, TERB2, EFCAB12, PRAC1, PHF21A, SPSB4,
NKAIN2, ADGRL3, RPTOR, CERS4, STRN, PARD6B, TTLL4, OPRPN, SLC1A3, DPY19L3, EML6, STAC, NCOR2, ZNF652, ZFPM2, LY75, LMX1B, GNAQ, OSBPL9, ALKBH3, MED27, KIAA1328, SPC25, DAZAP1, SLC17A9,
RPP25, TAS2R42, OPA1, SLCO5A1, ZNF557, HYCC1, IQCB1, ROBO2, CDH3, DPRX, GSTA3, SGPP2, RGS7, LRFN5, GXYLT2, MIDEAS, SAMD3, FHL5, DOP1B, KDM8, TRAK2, STK3, LOC285629, TMEM135, TMED2,
GAD1, MRPL3, TTC12, CHCHD3, SNX29, MFAP5, ANO5, LMBR1, RAB18, BBX, WIPF3, RBFOX1, TMEM108, EFCAB14, GFM2, DLG2, APTX, OR2M2, CYP2B7P, HIPK2, BMPER, BMAL1, ZNF208, MYO1B, PATJ,
ADAMTS6, INAVA, NAMPT, EBF1, PIGK, ABCD2, GCKR, EIF2B3, NR2E1, NKAIN3, LBP, ZNF462, RBM33, PTPRN2, XTBD1, HPSE2, MTHFD1L, MYO9B, PAX6, CEACAM18, POLE4, ARHGAP26, LINC03040, ANK1, SKAP2,
TNNT1, LPGAT1, AREL1, FRG1BP, KRT9, PLA2G4F, C2CD5, TOPAZ1, STRBP, ITGA6, PEX1, KIF26B, SHFL, SNX13, RNF150, PSTPIP2, NPVF, VWDE, NBPF1, NUP35, WDR26, VAV1, GIMAP6, DIAPH1, KCNAB1,
USP38, FLJ36000, VAT1L, DTX1, RNF13, DNAH11, CNBP, AMFR, EFCAB3, ACAP2, GRIN3A, YIPF5, MLPH, NAA30, GNL3L, PHACTR3, FJX1, BAG2, MOSMO, IGBP1, SLCO1B7, DIS3L, OSBPL3, NR3C1, RPS10P7,
FN3KRP, CCDC91, LPAR1, POP5, ADAMTS20, ZHX3, SNTB2, HBD, MED6, PTPN3, CENPS, RIMS2, AQP8, MED18, RBM43, PLXNA2, TANC2, ATE1, HECTD4, SPHKAP, ARL15, ANKRD34C, GABRA6, ADAR, PRKCH,
LHFPL6, EIF5B, CPSF6, LMOD3, CAMKMT, MARCKS, CPQ, MAN1C1, ZNF285, CLEC18C, GALNT13, RNF19A, NXPH1, BEST3, APOH, ADAM18, SGCZ, MPHOSPH6, RAB37, LOC400940, DDX59, HSD17B12, CEP83, WNK2, EHBP1,
LRPPRC, PGBD5, BBS4, METTL24, ASNSD1, ITPKB, BACH2, MDFIC, TNFAIP1, DLGAP4, HILPDA, SELENOT, NCOA6, ZDHHC23, THRAP3, CYP4Z2P, CLXN, PRKCA, TRPC4, FOLH1, EN2, PNLIPRP1, LSM4, SLIRP-OT1, LOC146481,
TAF2, EFCAB11, NOTO, MINDY4, SNRNP40, ASS1, TBPL1, IPO11, ERCC6, DCAF1, ANKRD55, PSMD14, TNFRSF10B, PLSCR5, TGM2, ZFAND2A, TNFRSF9, TMTC1, UBE2V1, DOCK3, OPRM1, FBXW11, ATG101, LAMA3, PRKN,
CABLES2, HAUS8, CCNA1, AP4E1, PTPRS, SGK1, CDC14A, PLS1, PAX2, SSR3, NBEA, DISC1, TJP1, ATOSA, KRTAP15-1, WT1, GLS, MEMO1, COG3, ZNF675, CKMT2, SLC8B1, DNAH2, UPB1, DNAJC16,
GLIS3, TBC1D17, ARIH1, AFF3, ERICH4, TMC7, CXCL2, TVP23C, COPB1, ARMC3, ZNF607, SERTM1, EIF4G3, SLC38A7, PMS2, RNLS, PCNX2, MCPH1, CCR8, DLX3, ABI1, FN1, CABP1, PDE4D, CETP,
SLC46A2, PRR16, ITGA2, STK10, BMAL2, WDR41, ZCWPW1, EIF1, GPALPP1, OR2T4, ANKRD44, RASSF10, CYLD, HMGN1, TMOD3, CLMN, NTRK3, IL33R, ST3GAL1, PHC2, SPEG, SPATA17, PLEKHF2, FGF13, SPOCK3,
SUDS3, POLA2, PKIA, ALPL, SPATA31G1, UVRAG, GADD45B, SART3, MSN, CD200R1L, RAB6B, CENPF, IBSP, UNC5C, IFT81, CPNE4, TMOD2, MSGN1, SHPRH, SMYD2, CLSTN1, LHX2, PDCD1LG2, LOC283856, VRK1,
PDXDC1, PREX1, LGALS13, ABLIM1, CAMSAP2, RIMBP2, CUX2, PNPLA3, HAPLN1, KCTD18, AMBRA1, DAAM1, GYS2, FSTL4, FBXL7, CAMK4, SERPINA3, ALB, BDNF, BAP1, PHF2P1, SH3RF1, DIAPH2, MOCS2, LRRFIP2,
MROH1, NAA35, RBM14, MYH11, USP20, DYSF, APOD, BBS2, SYT9, ANO2, ERGIC1, AGTR1, MYL1, LINC02716, FAM27B, ACVR2A, ARHGEF11, PRDM9, MGST1, SP100, LIPM, NCAPG, GPR132, ZDHHC14, IKZF1,
BLTP1, EMP2, CYP2A6, CTAGE1, GPHN, WTIP, U2AF2, FBXL2, ARPC3, AIMP2, CLEC16A, PTPN12, XKR6, UNC93A, LURAP1, PIK3C2G, CEP89, CLDN1, OR51G1, LOC220729, VRK2, RAB9A, PHYHIPL, DAPK2, TMEM131,
CIITA, CMC1, ST3GAL5, RNF122, CPLX2, MCFD2, CCT6A2P, GPI, MIA2, TCEAL5, RBM6, CREBL2, PPHLN1, ATP2C2, PCGEM1, WDR89, DRC3, COL23A1, TRHDE, LOC100130093, MYEOV, DPP10, LASP1, TMPRSS11A, ANKRD13C,
RAD51B, VDR, LINC00474, EMP1, CD200, PSMB1, TERC, CEP350, IDS, LOC90246, FREM1, METTL2B, GOLGA4, HYCC2, FAR1, SPATA31F2P, NXPH3, TMEM132C, REXO1L1P, LRRC1, CHST3, CHAF1A, AGRP, RBM28, PFDN4,
PUM1, SLC22A15, UBE2R2, PSMD1, SCFD2, TTC13, AGER, USP31, BIRC6, GKN2, TMEM266, PARP8, ABCA11P, MRPL38, PID1, SPATA6, GRAMD1C, FLJ36777, SDHAP1, KRT10, TRDN, MEIS2, FSIP1, IL1RAP, RTP4,
CTPS1, FFAR2, ITGA3, GNPDA1, CPAP, AHI1-DT, CORO2B, EXOC6, RHOJ, TUBGCP3, SCMH1, RGPD1, GNB4, AP1M1, GMDS, TRIM24, C12orf75, RORB, GJA10, CAMTA1, TXNDC16, ST18, BEST1, GPR142, LUZP1,
GML, MMP24, ORC4, NXPH2, MACO1, ASB18, C3orf22, ADAMTS19, LRRC20, KBTBD7, RAPGEF4, KCND3, TMEM273, HOPX, ANK2, TLN1, GRHPR, SHOC2, MYOF, TECTB, DOCK5, ZNF302, DLGAP1, FUT8, NDUFA9,
SLC25A33, MGAM, STK33, CEACAM1, SOCS2, TMEM184B, NEK11, CFAP95, L3MBTL3, TLL1, DOCK4, NCKAP5, CNKSR2, PASK, ERCC5, KLHL32, VPS50, BHLHE40, LHCGR, CCDC69, EFCAB13, TM4SF1, TBK1, OTOS, ST7,
OR5B12, CDHR2, CCDC63, MAST4, ADGRF4, NUP214, VPS26C, GFPT2, NDUFB5, E2F3, DAB1, WDR35, THBS2, CLOCK, TAF1A, MARK3, S100A7, SERPINA13P, ADAM10, OTUD1, FLJ45079, ANKRD26P1, PLCE1, MCF2, GOLIM4,
CHST11, MORC1, TGIF2, UGT2B10, OCLN, SLC10A7, AFG3L2, TAFA4, QPCT, SH3RF3, NREP, SNRPN, NRXN3, WDR45B, CFAP91, OXNAD1, ADM2, IL5, EPB41, CRYBG1, DMBX1, INSYN2A, TRIM36, JMJD1C, SUCNR1,
CAPZB, CCR3, HSF2, ABHD5, XKR4, CD2, KIF12, S1PR1, TEPSIN, FNDC3B, CTSZ, COL14A1, ARMC10, LUZP6, NAALADL2, GART, KLF2, POLI, HHAT, TTC22, INPP5D, EPOP, CAMK2B, TMEM114, DLG5,
CPA6, SHANK2, INSC, YEATS2, ZNF2, SUGT1P3, SKINT1L, PLEKHM1, CAPN9, IGFBP7, PLXNA4, PRKACB, POLR2E, SLC19A4P, PDE6A, MAOA, CREB3L3, ULK2, ZFHX3, GPATCH2, LYRM4, HMGXB4, SFSWAP, SVOPL, TP53INP2,
RSPH3, MYSM1, NOL4L, KLRG2, ZNF335, ZNF831, PLEKHG4, PLEKHM3, PTGIS, ADCK1, DENND2C, COLQ, SLC29A1, SLC18A1, SCAMP2, PCIF1, KCNK15, TNPO1, LAMA2, MEF2A, LIMCH1, OR6C3, PTPRQ, ARHGAP11B, WWTR1,
CRYGS, TSC22D4, LCA5, PMF1, USP8, SAMD4A, NFATC2, PPEF2, AGXT2, CXCL12, CUBN, ABCD4, SPINK9, EPS8, LINC00173, LATS1, FRMD4A, CIBAR1P2, BARD1, KMT2E, API5, RPAP1, ATXN3, SESTD1, KLHL41,
GATD3, HTT, CRYBG3, SERPINB7, SPRING1, CX3CL1, WDR1, TMEM170B, NSD2, GRM1, CHRM3, SNX3, ZHX1, SMARCA2, NOL11, ZNF442, FYN, GLIS1, IGFBP2, PTPN1, DSC1, DTNB, FBXL20, TPM1, NAV2,
STAMBPL1, EFNA5, TBC1D2, PCDH15, RBM39, RBFOX3, EML2, TBC1D31, ALOX5, ITGB3, IDO1, HAS2, TMIGD1, FBXO45, RNF220, AKT2, DRG2, IL1RAPL1, PEPD, DNAH5, B4GALNT1, OR6W1P, IP6K1, TBC1D3F, PLPP3,
TSEN15, AOPEP, CEMIP, SLC25A51, TRIB1, SLC16A5, FLAD1, TCAF1, KCNH7, MEAK7, CCDC172, TOMM7, LCMT1, PLPP1, SLCO3A1, CDH12, PLEKHA7, EGFL7, JMY, SHROOM3, ERO1B, DERL2, SFRP2, ULK4, LOC339568,
COL21A1, NCOR1P1, SERPINA1, PEX5, TFAMP1, CPS1, STK32A, PLCL2, ARMH4, GLRA2, MYH15, VEGFA, C11orf24, CD36, FBXL4, RTF1, OR4A5, ATXN7L1, WWC2, C7orf33, NFIA, LRP5L
